Organism: Homo sapiens
Source: DisGeNET, curated associations
Class: Neoplastic Process

Associated genes (21):
- BCL2 (BCL2 apoptosis regulator): score 0.30; CTD; 2 papers
- BCL6 (BCL6 transcription repressor): score 0.30; CTD; 1 papers
- BHMT (betaine--homocysteine S-methyltransferase): score 0.30; CTD; 1 papers
- CASP10 (caspase 10): score 0.30; CTD; 0 papers
- CBS (cystathionine beta-synthase): score 0.30; CTD; 1 papers
- CSF2 (colony stimulating factor 2): score 0.30; CTD; 3 papers
- CSF3 (colony stimulating factor 3): score 0.30; CTD; 1 papers
- CYP2E1 (cytochrome P450 family 2 subfamily E member 1): score 0.30; CTD; 1 papers
- EPHX1 (epoxide hydrolase 1): score 0.30; CTD; 1 papers
- FPGS (folylpolyglutamate synthase): score 0.30; CTD; 1 papers
- HLA-DRB1 (major histocompatibility complex, class II, DR beta 1): score 0.30; CTD; 1 papers
- IFNA2 (interferon alpha 2): score 0.30; CTD; 1 papers
- MTHFR (methylenetetrahydrofolate reductase): score 0.30; CTD; 1 papers
- PRF1 (perforin 1): score 0.30; CTD; 0 papers
- SHMT1 (serine hydroxymethyltransferase 1): score 0.30; CTD; 1 papers
- TFRC (transferrin receptor): score 0.30; CTD; 1 papers
- TYMS (thymidylate synthetase): score 0.30; CTD; 1 papers
- RAD54L (RAD54 like): score 0.30; CTD; 0 papers
- BCL10 (BCL10 immune signaling adaptor): score 0.30; CTD; 0 papers
- CHEK2 (checkpoint kinase 2): score 0.30; CTD; 1 papers
- RAD54B (RAD54 homolog B): score 0.30; CTD; 0 papers

Disease: Diffuse Mixed-Cell Lymphoma
UMLS: C0079757
